Organism: Mus musculus
Source: miEAA, Cellular miRNAome Highly expressed mature

microRNAs (9):
- mmu-miR-10a-5p
- mmu-miR-100-5p
- mmu-miR-21a-5p
- mmu-miR-31-5p
- mmu-let-7c-5p
- mmu-miR-99b-5p
- mmu-miR-22-3p
- mmu-let-7f-5p
- mmu-miR-27a-3p

microRNA set: Highly expressed in Mesothelial cell
